# decreased RNA level during cellular response to cadmium ion

Organism: Schizosaccharomyces pombe
Source: PomBase single-locus phenotype annotations

A cell phenotype observed in the vegetative growth phase of the life cycle in which the amount of RNA measured in a cell during a cellular response to cadmium ions is lower than normal. Total RNA or a specific RNA may be affected.

Genes whose perturbation gives this phenotype (3):
- ngg1 (SAGA complex subunit Ngg1/Ada3): ngg1delta (deletion, transcript expression level) PMID:27558664
- ada2 (SAGA complex subunit Ada2): ada2delta (deletion, transcript expression level) PMID:27558664
- gcn5 (SAGA complex histone acetyltransferase catalytic subunit Gcn5): gcn5delta (deletion, transcript expression level) PMID:27558664

Identifier: FYPO:0005685
Synonyms: decreased RNA level during cellular response to cadmium; decreased RNA level during cellular response to cadmium ion during vegetative growth; decreased transcript level during cellular response to cadmium ion; reduced RNA level during cellular response to cadmium ion
Parent terms: is a decreased RNA level during vegetative growth
